# VPS36

Organism: Homo sapiens
Source: miEAA, NPInter mature

microRNAs (30):
hsa-miR-450b-3p, hsa-miR-18a-3p, hsa-miR-125b-1-3p, hsa-miR-4319, hsa-miR-488-3p, hsa-miR-190a-5p, hsa-miR-190b-5p, hsa-miR-592, hsa-miR-485-3p, hsa-miR-527, hsa-miR-517-5p, hsa-miR-1291, hsa-miR-146b-3p, hsa-miR-4270, hsa-miR-518a-3p, hsa-miR-494-3p, hsa-miR-335-3p, hsa-miR-576-3p, hsa-miR-548x-3p, hsa-miR-155-3p, hsa-miR-583, hsa-miR-1248, hsa-miR-577, hsa-miR-125a-3p, hsa-miR-574-3p,
hsa-miR-590-3p, hsa-miR-495-3p, hsa-miR-3137, hsa-miR-136-3p, hsa-miR-615-3p
